# GOBP_SYNAPTIC_VESICLE_ENDOSOMAL_PROCESSING

Organism: Homo sapiens
Source: MSigDB 2026.2.Hs, GO biological process

synaptic vesicle endosomal processing

Members (10):
ITSN1, GRIPAP1, BTBD8, EEA1, BLOC1S6, RAB11A, AP3D1, STX6, ITSN2, AP1G1

Exact source: GO:0099532
